# mirna138

Organism: Homo sapiens
Source: Harmonizome dataset GeneRIF Biological Term Annotations
Set type: biological term
Association: gene-biological term associations from literature-supported statements describing functions of genes
Measurement: association by literature curation

Genes (7):
CDK4, CDK6, CFTR, E2F1, EZH2, MIR138-1, RB1
